Disease: Ehlers-Danlos syndrome cardiac valvular type
Species: Xenopus tropicalis
Database: Alliance of Genome Resources disease annotations
Description: An Ehlers-Danlos syndrome that is characterized by severe problems with heart valves and that has material basis in homozygous or compound heterozygous mutation in the COL1A2 gene on chromosome 7q21.
Identifier: DOID:0080730
Synonyms: cardiac valvular form of autosomal recessive Ehlers-Danlos syndrome; cardiac valvular form of Ehlers-Danlos syndrome; EDSCV; Ehlers-Danlos Syndrome, Arthrochalasis Type; Ehlers-Danlos syndrome, cardiac valvular form; Ehlers-Danlos syndrome, cardiac valvular form, autosomal recessive
Parent terms: is a autosomal recessive disease; is a Ehlers-Danlos syndrome
Evidence codes: IEA electronic annotation

Associated genes (1):
- col1a2 (collagen type I alpha 2): implicated via orthology, IEA based on COL1A2 (Hsa)
